# negative regulation of programmed necrotic cell death

Organism: Homo sapiens
Source: miEAA, miRPathDB GO Biological process mature

microRNAs (1):
hsa-miR-124-3p
